# perikaryon

Organism: Homo sapiens
Source: miEAA, miRPathDB GO Cellular component mature

microRNAs (2):
- hsa-miR-487a-3p
- hsa-miR-7704
